microRNA set: lipid digestion (GO:0044241)
Species: Mus musculus
Database: miEAA, GO Annotations indirect mature

microRNAs (8):
mmu-miR-466p-5p, mmu-miR-466i-5p, mmu-miR-1187, mmu-miR-466e-5p, mmu-miR-466l-5p, mmu-miR-466k, mmu-miR-466d-5p, mmu-miR-466a-5p
